# Map3k7

Organism: Mus musculus
Source: miEAA, miRTarBase mature

microRNAs (28):
- mmu-miR-1306-5p
- mmu-miR-136-5p
- mmu-miR-143-3p
- mmu-miR-149-5p
- mmu-miR-181a-5p
- mmu-miR-216a-5p
- mmu-miR-216b-5p
- mmu-miR-3064-5p
- mmu-miR-3085-3p
- mmu-miR-326-3p
- mmu-miR-329-3p
- mmu-miR-330-5p
- mmu-miR-340-5p
- mmu-miR-34b-5p
- mmu-miR-362-3p
- mmu-miR-466d-5p
- mmu-miR-466f
- mmu-miR-466f-5p
- mmu-miR-466h-5p
- mmu-miR-466i-3p
- mmu-miR-466i-5p
- mmu-miR-466j
- mmu-miR-466k
- mmu-miR-466l-5p
- mmu-miR-466m-5p
- mmu-miR-466n-5p
- mmu-miR-669m-5p
- mmu-miR-706
